# actin binding (GO:0003779)

Organism: Caenorhabditis elegans
Source: WormEnrichr library GO Molecular Function 2018
Set type: genes annotated to a Gene Ontology molecular function

Genes (51):
unc-54, pfn-1, cap-2, cas-2, cas-1, aipl-1, arx-3, unc-78, tth-1, add-2, pfn-3, hmp-1, unc-94, ani-1, ipla-2, B0280.2, twf-2, plst-1, pod-1, eps-8, pfn-2, samp-1, unc-87, vps-16, anc-1,
tag-138, arx-7, wip-1, cap-1, C31C9.6, arx-5, pat-6, C46H11.3, ipla-3, wsp-1, ttn-1, hipr-1, frg-1, unc-22, Y18D10A.22, unc-115, Y65B4A.4, lev-11, nab-1, unc-60, arx-4, add-1, ketn-1, unc-53, gsnl-1,
vab-10
